Organism: Homo sapiens
Source: Alliance of Genome Resources disease annotations
Evidence codes: IAGP association of genotype and phenotype; IEA electronic annotation

Associated genes (1):
- EXOSC1 (exosome component 1): implicated, IAGP | implicated via orthology, IEA based on CSL4 (Sce)

Disease: pontocerebellar hypoplasia type 1F
A pontocerebellar hypoplasia type 1 characterized by hypotonia, global developmental delay, poor overall growth, and dysmorphic facial features that has material basis in homozygous or compound heterozygous mutation in the EXOSC1 gene on chromosome 10q24.1.
Identifier: DOID:0112331
Synonyms: PCH1F
Parent terms: is a autosomal recessive disease; is a pontocerebellar hypoplasia type 1
